Organism: Homo sapiens
Source: ChEA3 tissue library, cervix
Content: genes co-expressed with the factor in samples of this tissue

Co-expressed genes (300):
DCN, LRCH2, FAM162B, HOXD12, SPHKAP, MMP2, VAT1L, WNT2, COL1A2, HEPH, COL24A1, COL14A1, PRRX1, PCDHGB7, CTSK, STON1, PCDHGB4, CTSO, METTL24, MTCL3, SPON2, C1S, LUM, TMOD1, CYBRD1,
KCND2, WT1, PAMR1, SNX9, ANGPTL2, NLGN1, FGF7, PCDHGA12, PCDHB3, RNF144A, CDO1, BRINP1, PLPP4, SELENOP, PCDHA3, CNRIP1, CPXM1, RP11-798K23.5, DOK5, PCDHA6, GTF2IP4, MAP1A, CEMIP, NDN, PCDHGA3,
FAP, PCDHB5, RSPO1, SNAP91, OLFML3, EMILIN1, KCNK2, RBM24, GSC, TCEAL7, MAGED4, PURG, MXRA8, LOC100421166, TBC1D3E, DIXDC1, SFRP1, TCEAL2, PTGDR, GPC6, MAGEH1, ABCA6, MAGED4B, H2BW2, HFM1,
NIPAL2, RET, PROS1, GNA14, AKAP19, TMEM132D, SERPINF1, TMEM200A, TMEM35A, PCDHA7, C1R, PDGFRA, RP11-703I16.3, FNDC4, PWWP3B, TPST1, CALD1, ADAM33, ZNF502, POMC, PAM, TMEFF1, MAN1A1, DCAF12L2, PCDHGA11,
SLC2A10, LL0XNC01-240C2.1, ZNF454, HSD17B14, SLC40A1, EFEMP2, RXFP1, XG, GPNMB, RBMXP4, CCDC178, SGIP1, C1QTNF5, COL6A3, CD248, AC026369.1, RAB9B, SERP2, TMEM252, PLAAT5, C14orf132, BCL2L10, PDZRN3, CTHRC1, FAM131B,
CNTNAP3P1, GNG8, RP11-578F21.10, PTGFR, TMSB15A, TMEM204, AMOT, PCDHGB2, FAM20A, TIMP2, CXCL12, RND3, LRFN5, LIMS4, MAPK10, HSPB6, DPP4, CORO2B, ACSS3, NEFM, ITM2B, APPL2, TMEM215, TMEM150C, FMOD,
LRRC66, GSTA4, PTN, ATP5PBP5, KANK2, SERPING1, NAP1L3, RAB23, PDGFD, C8orf48, LRRN1, PKD2, CLIP3, CATSPERT, NR0B1, WBP1L, LRRN4CL, ZEB1, PCDHGA4, HYDIN2, MIMS2, GPRASP2, ISLR, SMPDL3A, PKIG,
RFX8, EDA2R, EVX2, HOXA13, CDH11, ALDH1A1, PCDHB7, MDK, TENM4, MICU3, LRRC17, SERINC1, XPNPEP2, THBS2, CLDN23, EPS8, FRZB, STMN2, HSPB2, PCDHA2, MGP, COL6A2, ANPEP, LPAR1, GTF2A1L,
AEBP1, CDH13, SALL1, USP9YP21, PCDHGA2, FBLN1, DIRC1, BEND6, CYS1, PTGES3P1, MAP6, SOBP, ADAMTS7, B3GALNT2P1, HPSE2, PGM5P4, NPR2, MITF, PCDHA8, PBXIP1, SPOCK1, MYZAP, ZMAT4, ASTN1, ABCA9,
PTGER2, RHOQ, UBE2D3P3, ZNF521, RP13-565O16.2, MFAP4, DACT1, KIDINS220, SRPX2, RP11-137N23.1, THY1, BEX4, MASP1, PALLD, ST8SIA2, RASL12, GRIA3, RP5-981L23.2, CLIC4, ALDH1A2, PNMA8B, CNTN4, TEK, RSPO2, FAM114A1,
MFGE8, JAM3, SLC7A8, UBL3, COL6A1, CAPN6, NR2F2, CCL11, ARMCX1, GAS2, SPATA18, SLC2A12, KIAA1755, ADCY8, PCDHGB3, CNTN6, TACR3, FIBIN, AXIN2, ARHGAP24, TGFB2, ZNF804A, ADGRL4, GOLGA6L5P, PLXDC2,
TAC1, AGTR1, WIPI1, PARVA, ZDHHC2, DNAI3, HSPB2-C11orf52, CLMP, CLDN11, COL21A1, KIF3C, MAF, PRSS35, TSPYL5, CASP12, TRPA1, ZC2HC1A, GYPC, EVA1B, SGCD, PDPN, MAP1B, MDFIC, MSTN, HGF

Transcription factor: HOXD13 (homeobox D13)
